Organism: Homo sapiens
Source: Enrichr library GO Biological Process 2026
Set type: genes annotated to a Gene Ontology biological process
Resource: http://www.geneontology.org/

Genes (25):
- ADPRS (ADP-ribosylserine hydrolase)
- AIFM1 (apoptosis inducing factor mitochondria associated 1)
- ARHGEF2 (Rho/Rac guanine nucleotide exchange factor 2)
- BIRC2 (baculoviral IAP repeat containing 2)
- BIRC3 (baculoviral IAP repeat containing 3)
- CASP2 (caspase 2)
- CASP6 (caspase 6)
- CASP8 (caspase 8)
- CFLAR (CASP8 and FADD like apoptosis regulator)
- CYLD (CYLD lysine 63 deubiquitinase)
- FZD9 (frizzled class receptor 9)
- ITCH (itchy E3 ubiquitin protein ligase)
- LTA (lymphotoxin alpha)
- LTB (lymphotoxin beta)
- LTBR (lymphotoxin beta receptor)
- OGT (O-linked N-acetylglucosamine (GlcNAc) transferase)
- PARP1 (poly(ADP-ribose) polymerase 1)
- PELI1 (pellino E3 ubiquitin protein ligase 1)
- PRKN (parkin RBR E3 ubiquitin protein ligase)
- RIPK1 (receptor interacting serine/threonine kinase 1)
- RIPK3 (receptor interacting serine/threonine kinase 3)
- SLC25A4 (solute carrier family 25 member 4)
- SPATA2 (spermatogenesis associated 2)
- YBX3 (Y-box binding protein 3)
- ZBP1 (Z-DNA binding protein 1)

Gene list: Regulation of Necroptotic Process (GO:0060544)
